Relations of Homo sapiens LDB3 in curated interaction databases, through Pathway Commons

LDB3 interacts with ACTN1 (BioGRID) [PMID 24647531]; ACTN2 (BIND/BioGRID/HPRD) [PMID 10391924, 10427098, 11842093]; ADGRG2 (HPRD) [PMID 15174051]; ADRA1B (HPRD) [PMID 15174051]; AGA (HPRD) [PMID 15174051]; AHSG (HPRD) [PMID 15174051]; ALB (IntAct/BioGRID/HPRD) [PMID 15174051]; AMPD3 (HPRD) [PMID 15174051]; ANKRD2 (BioGRID) [PMID 24647531]; AP1M1 (HPRD) [PMID 15174051]; AP4E1 (HPRD) [PMID 15174051]; APOA1 (HPRD) [PMID 15174051]; APOA2 (HPRD) [PMID 15174051]; APOA4 (HPRD) [PMID 15174051]; APOC1 (HPRD) [PMID 15174051]; APOC2 (HPRD) [PMID 15174051]; APOC3 (HPRD) [PMID 15174051]; APOE (HPRD) [PMID 15174051]; ATM (HPRD) [PMID 15174051]; ATP5PB (BioGRID) [PMID 26344197]; BBC3 (HPRD) [PMID 15174051]; CABLES1 (HPRD) [PMID 15174051]; CAMTA1 (HPRD) [PMID 15174051]; CDC45 (HPRD) [PMID 15174051]; CDCP1 (HPRD) [PMID 15174051].
LDB3 interacts with CEP44 (HPRD) [PMID 15174051]; CFB (HPRD) [PMID 15174051]; CFD (HPRD) [PMID 15174051]; CFH (HPRD) [PMID 15174051]; CHKB (HPRD) [PMID 15174051]; CLCA2 (HPRD) [PMID 15174051]; CNOT1 (HPRD) [PMID 15174051]; CRB1 (HPRD) [PMID 15174051]; CROT (HPRD) [PMID 15174051]; CST3 (HPRD) [PMID 15174051]; CTSL (HPRD) [PMID 15174051]; DCD (HPRD) [PMID 15174051]; DERL1 (HPRD) [PMID 15174051]; DGKG (HPRD) [PMID 15174051]; DICER1 (HPRD) [PMID 15174051]; DMD (HPRD) [PMID 15174051]; F2 (HPRD) [PMID 15174051]; F7 (HPRD) [PMID 15174051]; FGA (HPRD) [PMID 15174051]; FN1 (HPRD) [PMID 15174051]; GABBR1 (HPRD) [PMID 15174051]; GARIN5B (HPRD) [PMID 15174051]; GCN1 (HPRD) [PMID 15174051]; GFAP (HPRD) [PMID 15174051]; GJC2 (HPRD) [PMID 15174051].
LDB3 interacts with GRAP2 (HPRD) [PMID 15174051]; GSN (HPRD) [PMID 15174051]; HP (HPRD) [PMID 15174051]; HPX (HPRD) [PMID 15174051]; HSPA1A (BioGRID) [PMID 26186194, 28514442, 33961781]; HSPA1B (BioGRID) [PMID 26186194, 28514442, 33961781]; HSPA7 (BioGRID) [PMID 26186194, 28514442, 33961781]; IGDCC4 (HPRD) [PMID 15174051]; IGHG1 (HPRD) [PMID 15174051]; IGKC (HPRD) [PMID 15174051]; ITGA2 (HPRD) [PMID 15174051]; ITGB5 (HPRD) [PMID 15174051]; ITIH1 (HPRD) [PMID 15174051]; JARID2 (HPRD) [PMID 15174051]; KCNMA1 (HPRD) [PMID 15174051]; KLK3 (HPRD) [PMID 15174051]; KRT1 (HPRD) [PMID 15174051]; KRT10 (HPRD) [PMID 15174051]; KRT13 (HPRD) [PMID 15174051]; KRT14 (HPRD) [PMID 15174051]; KRT16 (HPRD) [PMID 15174051]; KRT5 (HPRD) [PMID 15174051]; KRT6A (HPRD) [PMID 15174051]; KRT6B (HPRD) [PMID 15174051]; KRT9 (HPRD) [PMID 15174051].
LDB3 interacts with LAT (HPRD) [PMID 15174051]; MEGF10 (HPRD) [PMID 12421765]; MIA2 (HPRD) [PMID 15174051]; MYL4 (HPRD) [PMID 15174051]; MYOZ1 (BIND/HPRD) [PMID 11842093]; MYOZ2 (BIND/HPRD) [PMID 11842093]; MYOZ3 (BIND/HPRD) [PMID 11842093]; NCOA3 (HPRD) [PMID 15174051]; NLRC4 (HPRD) [PMID 15174051]; NPC2 (IntAct/BioGRID) [PMID 26186194, 28514442, 33961781]; NPHS1 (HPRD) [PMID 15174051]; OBSL1 (HPRD) [PMID 15174051]; OR2T6 (HPRD) [PMID 15174051]; OR3A2 (HPRD) [PMID 15174051]; OR8D2 (HPRD) [PMID 15174051]; PALB2 (HPRD) [PMID 15174051]; PCDH1 (HPRD) [PMID 15174051]; PCED1B (HPRD) [PMID 15174051]; PCNA (IntAct) [PMID 26030842]; PDE4B (HPRD) [PMID 15174051]; PDZRN4 (HPRD) [PMID 15174051]; PEG3 (HPRD) [PMID 15174051]; PF4V1 (HPRD) [PMID 15174051]; PLA2G4F (HPRD) [PMID 15174051]; PLAG1 (HPRD) [PMID 15174051].
LDB3 interacts with POU6F2 (HPRD) [PMID 15174051]; PPBP (HPRD) [PMID 15174051]; PRG4 (HPRD) [PMID 15174051]; PRSS3 (HPRD) [PMID 15174051]; QTRT2 (HPRD) [PMID 15174051]; RANBP2 (HPRD) [PMID 15174051]; RANBP3 (HPRD) [PMID 15174051]; RESF1 (HPRD) [PMID 15174051]; RHOA (IntAct/BioGRID) [PMID 26186194, 28514442, 33961781]; RLF (HPRD) [PMID 15174051]; RSPH6A (BioGRID) [PMID 33961781]; RYR2 (HPRD) [PMID 15174051]; SACS (HPRD) [PMID 15174051]; SCAF1 (HPRD) [PMID 15174051]; SCN5A (HPRD) [PMID 15174051]; SEC61B (HPRD) [PMID 15174051]; SEMA6C (HPRD) [PMID 15174051]; SERPING1 (HPRD) [PMID 15174051]; SETX (HPRD) [PMID 15174051]; SGO2 (HPRD) [PMID 15174051]; SH3BP5 (HPRD) [PMID 15174051]; SLA2 (HPRD) [PMID 15174051]; SLC1A5 (HPRD) [PMID 15174051]; SLC25A13 (HPRD) [PMID 15174051]; SLC9A8 (HPRD) [PMID 15174051].
LDB3 interacts with SORBS3 (HPRD) [PMID 15174051]; SPAST (HPRD) [PMID 15174051]; SPATA31A7 (HPRD) [PMID 15174051]; ST13 (HPRD) [PMID 15174051]; TFCP2 (BioGRID) [PMID 26871637]; THRAP3 (HPRD) [PMID 15174051]; TIAM1 (HPRD) [PMID 15174051]; TLN2 (HPRD) [PMID 15174051]; TMEM115 (HPRD) [PMID 15174051]; TP53 (BioGRID) [PMID 24647531]; TRAPPC11 (HPRD) [PMID 15174051]; TSC22D1 (HPRD) [PMID 15174051]; TSPAN33 (BioGRID) [PMID 33961781]; TTN (HPRD) [PMID 15174051]; TTPAL (HPRD) [PMID 15174051]; TTR (HPRD) [PMID 15174051]; ZNF232 (HPRD) [PMID 15174051]; ZNF292 (HPRD) [PMID 15174051].